Organism: Mus musculus
Source: Enrichr library ESCAPE (part 1 of 3)
Set type: gene sets from embryonic stem cell studies: binding targets, perturbation responses, interactions and screen hits
Resource: http://www.maayanlab.net/ESCAPE/

Up-regulated or higher (3326):
Egfl6, Frrs1l, Atp2c2, Ephb6, Ifi44, Otor, Efemp2, Isl2, Prr15, Krt34, Asxl3, Sptbn1, Naaa, Tmed7, Vldlr, Pitx1, Tbrg1, Tspan3, Smpdl3a, Crem, Agpat1, B930095M22Rik, Pisd-ps2, Cnot6l, Gpx8,
Sbk3, Stard10, B4galt3, Spata2l, Arih2, Zfp939, Rab11a, Tekt2, G6pc1, Cst13, Ankrd44, S100b, Vstm5, Ube2j1, Ttbk2, Rom1, Kdr, Ninl, Chst13, Hoxa10, Bhmt2, Asap2, Ctsb, Mtm1, Cdc14a,
Unc119b, Pygl, Cited4, Hsd11b1, Cracdl, Mapk13, Lbhd2, Pik3r1, Pax3, Eda, Cdx2, Pip4k2a, Slc37a4, Hoxb5, Krt1c, Ski, Plekhg3, GM9338, Zfp937, Fibin, Cpxm2, Samd11, EG627902, Zfand3, Gsn,
Usp25, Ptprm, Ca5a, Fabp3, Slc8b1, Dynlt3, Lamp2, Vsx2, Aimp2, Rps27a, Esr1, Ap2b1, Slc49a3, A830092I05Rik, Dennd4a, Dnajc3, Bcl11b, C130040N14Rik, Gzmn, Wbp1, Anxa4, Antxr2, Ccnd3, Cfap126, Snx13,
Ppp1r3c, Rnf112, Csnk1d, Fam168a, Crtc3, Tm9sf2, Abcd2, Slc26a4, Hoxd9, Sgsm1, Cmtm3, Lman2l, Myo5b, Ptgr1, Kif1b, Rax, Hmga2-ps1, Triobp, Gm8894, Commd3, Insl3, Zfp9, Rnf43, Glis1, Lypd1,
Dnajc6, Tmem25, Stx7, Tnfsf18, H2bc27, Ephb1, Nt5dc3, Fam246a, Map2k1, Tmem98, 1110008E08Rik, Amigo3, Sdc2, Morn1, Fn3k, Ltc4s, A630001O12Rik, Rab31, Tdrd5, Dlx1, Foxo1, Slc44a4, Dact2, Slc36a1, Afap1l1,
Lurap1, Disp1, EST974366, Pgrmc2, Thsd4, Plagl2, Slc10a4, A230048O21Rik, Wbp2, Lpar3, Fstl1, Gsr, 2010308F09Rik, 2700054A10Rik, B3gat2, Or12e10, Tnni2, Adipor2, Cadm1, Abcc5, Gucy1b1, Ssbp3, Pkn1, Ptprb, Olfm1,
Stambp, 1700027A07Rik, Ostf1, Zwint, Gabarapl2, Aldh3b2, Pparg, Mical2, Kbtbd13, Hoxa11os, H1f2, Tpbg, Gramd1c, Mrtfa, Hoxb6, Casr, Irgm2, Gpr146, Cdipt, Pja2, Cgas, Stat3, Tmsb4x, Usp27x, Mypop,
Pgm2l1, Dennd11, Tmed10, C77905, 4930518P08Rik, Abr, Mier3, Tmem80, Crygb, Rhod, C030027H14Rik, Or5g25, Wdfy4, Efemp1, Csnk2a2, MGC7817, Matn3, Slc2a12, Rnpepl1, Mbp, Sox6, Shoc2, Gdf9, Cmtm8, Myo15a,
Fut2b, AA415398, Irx5, Rsph10b, Pmp22, Ctsc, Zmpste24, Kmt2e, Ankrd33b, Sh3bgr, Kcnmb4os2, Dusp8, Tbc1d2, Slc22a23, Dtnbp1, Vnn1, Shc1, Ptx3, Iffo2, Fam184a, Klhl32, 9130001E16Rik, Serf1, 4933424G06Rik, Eps8l2,
3830432H09Rik, Flnb, Camk2n2, Ascl2, Slc37a2, Smim30, Ccl27a, Pde1a, Slco6b1, Abcd1, Fyn, Ccni, C130098C10Rik, 2010010A06Rik, Pm20d1, Txnip, Pyroxd2, Trio, Cers2, Gstm2, Prkd1, Pink1, Abca4, Mall, Akap6,
Sesn3, Prex1, H3c13, 4930523C07Rik, Gtf2ird1, Tph2, Neurl1a, Ager, H2-Q1, Rit2, Tjap1, Dock9, C81436, Gpr137b, Adcy7, Rasl12, 1700067K01Rik, Zbtb42, Cltc, Sh3tc2, Nqo1, Tm6sf1, Maml3, Foxa2, Tulp2,
Ism1, Lrrc73, Mogat1, C1qtnf6, Rtn3, Lgals3bp, Zfand2a, Adamts9, Tspan18, A2m, Wnt16, Gramd2b, Txndc5, Jazf1, Me1, Tcf12, Nf2, Tmprss7, Setbp1, Rilp, Aldh5a1, Bmper, D630045J12Rik, Lemd3, Nisch, Gxylt1,
Myl12b, Ldhb, Fam3a, Fbxl9, Gm10336, Endou, Supt5, Plxnd1, Sypl1, Tmem144, Gdf5, Jhy, Metrnl, Rab37, Nnmt, Spry3, Dnaaf9, Prtg, Ankrd61, Gm11545, Eif2ak3, Dmrt3, Il17rb, Ncf2, Ssh3,
Pxk, Zfp318, Slc6a3, Rragd, Prss8, Cap1, Slc44a3, Xist, Bhlhe22, Stxbp5, Smarcc2, Vax2, Ppp1r36, Nsd2, Ankrd2, Gpr160, Ciz1, Zfp800, Entrep2, Mybph, Anln, Gprc5a, Spag7, Fcgr3, Slc22a21, Lsmem1,
Igfbp5, Slc25a11, Prss32, Errfi1, Tbc1d8, Eci3, Jph2, Stx2, C130081A10Rik, Scd1, Nr1i2, Pou3f2, Tex26, Nek6, A430061O12Rik, BC106175, C1galt1c1, Prkch, Tgfbr3, Farp1, Bmp6, Mpp4, LOC629091, Sipa1l2, Fbxl20,
Rubcn, 4933405D12Rik, Taar2, Gab3, Fmnl2, Pla2r1, Tbx18, Tnc, H2-T13, Arl8a, Trpv4, Chrnb1, Etohi8, Tbx6, Usp47, Eif4e3, Cdc42bpb, Cpt1b, 2810459M11Rik, C1ql4, Ndufb11, Fam117a, Col9a2, Zfp641, Klhl40,
Cpvl, Ptpmt1, Cpt2, Coro2a, Hspa4l, Foxj1, Plcl2, Ube2e2, Synpr, Col11a1, S100g, Casp12, LOC548103, Galnt14, Sema7a, Ahcyl2, Ccdc190, Clec4a1, Cep70, Ttc9b, Tarm1, Rnf11, Aamdc, Rnf7, Id2,
Khdc1a, Matn4, Gm94, Sat2, Fcho2, Plpp6, Slc22a5, Abcg5, Rac3, Plekhm2, Col25a1, Fbxo21, Ostm1, Mrpl23, Reep1, B630019K06Rik, AU015836, D8Ertd294e, Peli3, Large1, Dspp, Fbxo10, Clec2l, Atf3, 9330162012Rik,
Hmx2, Hnrnph1, Pafah1b3, BC020535, Tmem132e, Tax1bp3, Grip1, Glrb, Lgals1, Tm2d2, Fam53b, A330044H09, Fem1c, Rrm2, 4931431C16Rik, Heatr5a, Abhd12, Zim2, Vopp1, Defb28, Synj1, Timp3, Rnf217, Brdt, BC053393,
Zfp810, Uggt2, Wwp1, Amy1, Nicn1, Pgm5, Fbxl21, Adgrv1, Slc35g1, Cdk19, Dennd5b, Ypel5, Vav3, 2810488O17Rik, Ppp1r14c, Clic3, Fgd6, Lingo4, Zdhhc2, Cmbl, Dleu2, Frs2, Kif1c, Tsc22d3, Ct55,
Mob3b, Mob2, Slc5a6, Sema4c, Klk1b22, Arhgap10, Arhgap21, Nrarp, Slc46a1, Zfp672, Vcp, Orly, Smad6, App, Slc16a10, Tacr2, Lrrc63, Chmp2b, Rap1b, Sfi1, Pcmt1, Mab21l1, Zswim6, Dmrt1, Thrsp, 8430423G03Rik,
Tgfbr1, Lrp2, Tmem116, 2500004C02Rik, Cplx2, A030001D20Rik, Rasl11b, Gfra3, Uckl1, Isx, Adcy10, Map3k15, Commd7, St3gal5, Cryga, Aldh1b1, Hip1, Wwtr1, Dchs1, AI747448, Cetn4, Klhl3, Unc5b, Pfn2, Trpv5,
9030619P08Rik, Foxq1, Gnao1, Pdlim1, Vamp7, Hivep2, Shisa5, Hsf5, Cebpd, Arfgap3, Sgsh, Slco3a1, Mettl27, Ifi211, Noct, Hbb-bh1, Zdhhc14, Calu, Cdk18, Ankrd50, Dmrta2, Pawr, Bdnf, Baalc, Dusp26,
Phlpp1, Otx1, Tnrc6b, Lrrc49, Rab15, Tdrd7, 5830444B04Rik, Ppp1cb, 9930038K12RIK, Lif, Nin, Ern1, Hmx3, Castor2, Prph, D17Ertd165e, Rab12, A730089K16Rik, Hhat, Tjp1, Zyx, Golm1, Cbln2, Dbndd2, F730043M19Rik,
Rnf225, Gdap5, Fads3, Nuak1, Aqp8, Raet1d, Iigp1, 4930426I24Rik, Atp6ap1, Cntln, Slc4a1, Tm2d1, Tmem140, AW555464, Gdf15, Ptpn20, Dynlt5, Sipa1l1, Dmrt2, Srgn, Speg, Mtf1, Zeb1, Dyrk1b, Depdc7,
Dip2a, Gk, 9330118A15Rik, Tmem41b, Cacna2d2, A730054J21Rik, Amotl2, Rarb, Gzmm, Ptgr3, Slc25a43, Myo1d, Ccm2, Fabp12, Etnk1, Flot1, Fmo1, Otud7b, Dctn1, Galnt12, Harbi1, Rnf185, Tmem9, Cryge, Sorbs1,
Syt17, Pls3, Vdac3, Nptx1, Nat8l, Gm5627, Rap2c, H2-DMa, 9430088F21Rik, Tbx15, Xpnpep1, Prdm8, Pip5k1a, Spats2l, Prok1, Tfap2c, Dppa1, Mrgpra4, Dnm2, Edn1, Igkv4-92, Vpreb1b, Ugdh, Aqp9, Adh6a,
4930546K05Rik, Phtf2, Plekho1, Frk, Syne2, Setd7, St8sia5, 9630025H16Rik, Sh2d4b, Igf1, 4930421J07Rik, Trpm7, Prss16, Pms2, Cbln4, Poglut3, Elfn1, Ptp4a1, Phactr1, Zfp521, Tmem117, Actr1b, Tmem62, Vgll3, Eomes,
Hic2, Itgb1bp2, Cpm, Plcb1, Slc7a6, Cox5a, B930049P21Rik, Mark1, Ero1a, 4831426I19RIK, Hs6st1, Tspan13, Uba2, Inpp1, Marveld2, Hcrt, Cd99l2, Gpr137c, Nr1h3, Plxna2, Mb21d2, Ccng2, Tada1, AI836003, Vwa5a,
Tktl2, Mturn, AU018829, Ranbp3l, Cpne6, Spats2, H3c1, Wdr1, Mest, Tspear, Sfmbt1, Zfp768, S100a11, Snx33, Zfp583, Rfx3, Lnx1, Lats2, D7Zem2, Lgi3, Exph5, Ptprd, Inpp5a, Gm9927, Maea,
Rps19-ps13, Tecta, Ift46, Niban1, Or4c116, Rad54b, Dgka, Nedd9, Prss12, Cfl2, Dok7, Agbl2, Patj, Yaf2, BC013529, Htr1d, Arpc1b, Tex18, Gxylt2, Snx32, Whrn, C87161, Auts2, Acss2, Gsk3b,
Sertad1, 1500009L16Rik, Bri3, Numa1, Sync, Kcnc4, Plscr4, Creg2, Etv2, Bcl9l, C230066G23Rik, Abhd17b, 1700066B17Rik, 6330562C20Rik, Tank, Kcnmb4, GM1643, Arhgap29, 1110038F14Rik, Ncoa2, Slco4c1, Rgs7, Morc4, Rhox6, Gm11837,
Akt3, Rgn, Prnp, Tex12, Pvalb, Rhob, Ccl25, Pcbd1, Apold1, D930007N19Rik, Osmr, Mgat4a, Mtnr1a, Foxn3, Golt1a, Hsd17b7, Dlg5, Gch1, Kpna7, Chst14, Lurap1l, Plek, Churc1, Tdrkh, Ap2m1,
Erbin, Cln5, Lgals3, Hspa1b, Sord, Tmtc2, Hoxc9, 6430548M08Rik, She, 1700028J19Rik, Stbd1, Ccn3, Slc2a6, Otud1, Rcor1, Ctdsp1, 2200002D01Rik, Wipf1, Magi3, Shd, Erbb3, Elmo2, Tmem108, Alcam, Cables2,
Inafm1, Lct, Pla2g12b, Tmcc3, Slc25a4, Aldh3b1, Itgb3, Coro7, Aox3, Mpped2, Rmnd5a, Wdr91, Rfx8, Wnk4, Aph1b, Shroom3, Entrep1, Pramel48, Dll4, Arpc2, Jph3, Edem1, Tacc2, Gls2, Tcn2,
Ypel2, Wnt4, Glt28d2, Pom121l2, Tlcd2, Herc3, Ptprz1, Itpripl2, Opn3, 4921531C22Rik, 1700018M17Rik, Adcy9, Diaph2, Frmd6, Cyth1, Col20a1, Tmprss2, Bbx, Rapgef2, C920008N22Rik, Snx29, Cbx8, Lingo1, Faah, Fzd1,
Sft2d2, Msx2, Snx1, Art5, B930095G15Rik, Olfml3, Amdhd2, St7, Iah1, 4930405J17Rik, Dnah7a, Smim1, Atp2b1, Ihh, Igf2os, Zfp503, Pak5, Thap2, Fam219a, Ugt2b38, Tulp4, Ltbp1, Msn, Npr2, Selenon,
Btn1a1, Tnrc18, Elapor2, Adgrg4, Glipr1, Zfp974, Hoxb8, Nr2f1, Pla2g7, 4931432P07Rik, Lcp1, Ednra, Mettl26, Actr10, Syde1, Cyba, Dmgdh, Eeig2, Trex1, Urgcp, Sgpp2, Prkce, Slc18a2, Ripor2, 8030474K03Rik,
Capn2, 9030613N10Rik, Efcab11, Kl, Dtx4, Abca5, Atg16l2, Dusp10, Acta1, Hacd4, G430049J08Rik, F11r, St6galnac2, Adgra3, Micall1, Satb1, Mettl9, Daam1, P4ha3, Uhrf2, Scand1, Bend7, Bnc1, Gstm4, Ccdc154,
Arpin, Zar1, Oat, Lbp, Ehhadh, Kif4, Il10rb, Ahnak, Cnfn, Taar4, Ilk, Tmem158, Dct, Lrp12, Cd59b, Stard4, Gata2, Nrk, Akt1, Eea1, H2-Ab1, Gnaq, AF529169, Tnik, Tubb2a, Maff,
Dkkl1, Chpt1, Tle6, Ddi2, Adamts3, Erc2, Epha7, Oas1h, Gm9975, Osbpl8, Kif17, Dag1, Gulp1, Cyth2, Evi5l, Scn3a, Calm3, Adcy5, Bhlha9, Xpnpep2, Dennd1a, E330020D12Rik, Cdk5r1, Plcxd3, Insl6,
Itfg1, Fhdc1, Aldh1a2, Notch1, Arhgap42, Zbtb44, Tg, AY761184, Rgp1, Ak3, Crygc, Slc25a2, Casz1, Esx1, Ubqln2, Zfp607b, Cryzl1, Npy, Cyrib, Zfp182, Hps5, Gadd45b, Akap13, Fes, Fam236c,
H2-T22, Phka1, Flt3, Rnf103, Jun, Eml1, C130021I20Rik, BC046404, Pde4dip, Ankrd9, Tbc1d30, Sowahc, Clic6, Smad5, Gm5301, Ube2h, Ociad2, Gm5602, 4930590L20Rik, Flt1, Atrx, Rspo3, Lhx3, Stx11, Hoxa2,
Aif1l, Cast, Adgrg6, Evx1os, Hip1r, Egln1, Cnrip1, Irx3, Camkk2, Mylpf, Larp6, Reep3, Or2y13, Ntng1, Ifnlr1, Smad4, A430110L20Rik, Zcrb1, Gm6306, St8sia4, Lmna, Cdk15, Mfhas1, Hdac2, Igkv4-91,
Lrrc15, Stk38l, Plin3, Tuft1, Prss38, G0s2, Eya2, Mir22hg, Kcnt1, Slc25a20, Snx7, Galnt18, Myadml2, Gja3, Cdc25b, Qpct, Ifngr2, Ccne2, Tmlhe, Ppp6r3, Parp6, 6030438J01, Cyp1a2, Celf3, Ildr1,
Nrp1, Lpl, Mt4, Mvp, Slc12a7, Ank, Igf2r, Mafb, Klf7, Nt5m, Thrb, Tbx3os1, Prrg1, Tmem50b, Tnf, Kidins220, Cldn34c1, Mrln, Nxpe3, Tmem164, Hnrnph3, Fbxo27, Zdhhc9, Plagl1, Tubb6,
Rab32, Arhgap1, St3gal3, Col23a1, Fuca2, Zfp7, Crppa, Poln, Rab22a, Acsl6, Gpnmb, Stat5b, 6030487A22Rik, Rbbp8, Farp2, Magt1, Slc15a2, GM1713, B930001P03Rik, Snph, Prxl2b, Klhdc2, 4933407I05Rik, Rhof, Rln1,
Slc22a13b, Zfp251, Card9, Ctbp1, Hoxd13, Gpr20, Phf19, Grik4, Slc6a4, Th, Gse1, Etv3, Fgfbp3, BC039632, Serp2, LOC665635, Cfap90, H2-Q10, Shc3, Sertm1, Gm2a, 1700001J03Rik, Vgll1, Efnb1, Anxa5,
Gnb2, Popdc3, Sv2a, 2810049E08Rik, Rasgrf1, Nudt11, Cd200r2, Idh1, Tmem184a, Rell1, Rb1cc1, Rdh8, Reck, Slc30a10, Irf2, Ptger2, Stfa1, Rnf114, Nek5, Fhip1a, Pramel31, Esrrg, C1qtnf2, Rufy3, Xbp1,
Sfmbt2, Pip5kl1, Tbc1d1, Igsf3, Sis, Mmd, Pfn3, Plpp7, Slc9a2, Klf11, Kif26b, Smurf1, Rgmb, Pkp1, Macroh2a2, Cap2, Dock5, Saraf, Dync1h1, Kansl1l, Dnase1l1, Zbtb4, Grhl3, Smurf2, Adgrf5,
Tbc1d9b, Slc22a15, Galnt13, Elp4, Ttll10, FUT10, A730020M07Rik, Tuba8, Hoxc10, Marveld3, Vps54, Gclc, D5Ertd605e, Vamp4, Bicc1, Sparcl1, Kcnd1, Pld2, Cdkn2c, Abat, Kctd1, Ttc28, Stau2, Fndc5, Irx4,
D430020J02Rik, Ptgir, LOC433082, Cfc1, Gpr27, Itga2b, 9430047G12Rik, Nab1, Nfkbiz, Chrna1, Gnas, Gcgr, Il10ra, Ppp1r42, H2-M10.2, Nxf7, Clu, Nckap1, B4galt6, Eci2, Pdcl3, Trp53inp2, Hoxaas3, Sh3d19, Stra6l,
Mvb12b, Svop, Entpd7, Herpud1, Lypd6, Hdx, Fam135b, Insr, 9430019C24Rik, Mcub, C2cd5, Dmpk, Rbm46, Pttg1ip2, Ptbp3, Neo1, Irx1, Ankrd66, 4930481B07Rik, P4ha1, Zbtb5, Slc18b1, Sgtb, Gm4983, Foxc1,
Arfgef3, Pkd2, Lrrn1, Nudt7, Krt7, Agpat4, Runx1, Mlph, Ldlrad2, Ubxn4, Alox12, Anxa2, Spty2d1, Arid3a, Mfsd1, Klf6, Tcf19, Trafd1, Khsrp, Keap1, Hspa13, Sdc4, Smarca2, Cbfa2t3, Magee1,
Selenbp2, Sun2, Strip1, Lamc1, Mt1, Tmeff2, Podn, Zfp248, Rab20, Kctd12, Iffo1, Sfxn4, Ccdc68, Tgfa, Vhl, GM1358, Agbl3, Uts2, E030047P09Rik, Gpr173, Fign, Klhl18, Fbn2, Ppp1r3f, Rhbdd1,
AI646023, Slc7a10, Rap1gap2, B3galnt1, Rab6a, BC049352, Oas1a, Adra2b, BC049715, Armc8, Acvr2a, Atp12a, Crispld2, Hoxc11, Ticam1, Slc8a1, H2-T10, Nostrin, Igkv3-10, Cnppd1, Ank2, Psmd5, Mpv17l, Efna1, Or4d5,
Cpeb4, Saa3, Sohlh2, Ap3m2, Sort1, Gm8437, Dach1, Tlcd3a, Prxl2a, Tmem109, AI132487, Dmrtb1, Sh3yl1, Gcnt2, Gm12680, Anxa13, Barx1, Cntnap2, Fam20b, Ube2a, Bcl2l14, Dbndd1, Msantd1, Acvr1, Pyy,
Foxl2, Tead4, Tmem260, Fbxo9, Snx9, Myl12a, Mmp9, Ndel1, Ctsl, Frmpd1, Rel, Dnajc1, Dhfr, Tut7, Gfpt1, Dgkk, Rexo5, Thbs4, D430041D05Rik, A730056A06Rik, Aspg, D430019H16Rik, Insig2, Srgap1, Dcaf5,
Fanca, Or2a5, Lhx2, Flvcr2, Prkx, Plbd1, Slc67a2, Camk1, Ssh1, Atg7, Igh-V3660, Ghrl, Phactr2, Cux2, Zfp319, Akap17b, Ptpn9, Stmn4, Atraid, Lrrc4b, F730002C09RIK, Fam161a, Ube2r2, Dbx1, Trappc2l,
Apoc1, Or8g26, Ttc7, Pag1, Pmfbp1, Gdpd3, Pcp4l1, Lipg, Lancl3, Foxd2os, Wdr81, Fosl2, Etnk2, Kctd6, Klhl23, D130007H15RIK, Asb9, Znrf2, Noxa1, Sh3rf1, Slc41a2, 1110032F04Rik, Cyp27a1, Fam171b, Erg,
Rpia, Gpr37l1, Renbp, Tesl1, Hoxa5, Tmem53, Acvr1b, Scara5, 4930452G13Rik, Zmiz1, Ca8, Tpd52l1, Adipoq, Ifi35, E030042N06Rik, Taf7l, Cebpb, Dnah1, Actg1, Or5w17, Ero1b, Tmem9b, Klhl5, Maged2, Cckbr,
Cldn23, 6230400D17Rik, Chi3l1, Gpx2, Gstk1, Cdan1, A930006K02Rik, Trpm6, Adm, Adamts17, Tmem114, Pomgnt1, BC034090, Racgap1, Smc4, Dlx1as, 2310047D07Rik, Prl4a1, Mmp15, Entpd1, Dnajb3, Ankfy1, Gata3, Adcy4, Zfp202,
Map3k8, Kifc2, Sash3, H1f3, Gabrd, Arsb, Tpm4, Slc25a30, Miox, Ncmap, Tcirg1, Lrrc8c, Hoxc6, Atp8a1, Scnn1g, Oas1b, Moxd1, Trim26, Cartpt, Hmcn1, Thbs1, Vgll4, Ppme1, Stam, Vps53,
Slc28a3, Cadps2, Cebpa, A730075L09Rik, Sephs1, Misp, Ikzf5, Anxa9, Mycbp2, Mpp1, Ifngr1, Irs2, Ift43, Zfp324, Zfp711, Alpk1, Papss2, Pomt2, A930026I22Rik, Entrep3, Tec, Trpc6, Gpr85, Ctsh, Zic4,
Sorbs3, Mgat4b, Pgc, Naip2, Rhox2b, Nrip1, Mapk10, Kcnrg, Inpp4a, Nptn, Pbx3, Rnf19b, Mertk, Art1, Slc18a1, Ccdc149, Twist2, Add3, Atp11a, Fam216a, Ttc12, Cd164l2, 4732465J04Rik, Acad8, Cnnm4,
Tdrd6, Senp7, Pik3cb, Crygf, Gla, Abca7, Ttll3, Loxl4, Acbd7, Vstm2l, Fabp4, Myzap, Auh, Galnt10, Prkcq, Bcorl1, Tpm3, Zbtb7b, Susd4, Cnih3, Yod1, Btbd1, Slc35a1, St8sia6, Prom1,
Vcl, Nipal4, Popdc1, Tmx1, Pcsk1n, Gm6684, Pck1, Dcaf10, Cd59a, Cacna1h, Tcf7l2, Hoxc8, Npas2, Hoxd1, Hoga1, Klk1b11, Strip2, Gtpbp2, Clic1, Cib2, Lefty2, Abca3, Tex13b, Scarb1, Ppp1r12b,
Bcl7c, H3f3b, Loricrin, 4930532I03Rik, Nkpd1, Grina, Xpa, Cspp1, Amfr, Kcne5, Fhl2, Cald1, Drd4, Pcdh12, Flii, Gpx2-ps1, Elmo1, Mir503hg, Ropn1l, Gstm1, Oas1g, Rhox5, Macrod2, Shtn1, Tmod2,
Usp6nl, Jam3, Pygo1, Dlx2, Slc39a5, Rims1, E2f6, Or4g16, Pdilt, Sox30, Tmx4, Nipal1, Cdc42ep1, Anxa11, Cd79a, Itsn2, Fam177a, Zmynd11, Dlg2, Maf, Dpysl2, Cldn3, Lmo2, Scrn3, Trib3,
Slc26a11, Cgrrf1, Tom1l2, Glipr2, Sec24b, Rtn1, Snx6, Asgr1, Gstm6, Bpnt2, Rbm20, Mospd1, Eif2s2, Msx1, 1700108N06Rik, Srrm4os, Tbc1d2b, 9030420N05Rik, Nme2, Oas1d, Brip1, Ptger3, Serpinb1c, Tmem200a, Dap,
Fam234a, Ephx4, Sdr39u1, Abtb2, Scart1, Wnk2, Cic, Armc9, Avpi1, 9530039L23Rik, Lgals6, Rhpn2, Tspan1, Mgrn1, Olfml2b, Tnfaip8, Tex11, Slc5a1, Smim24, Trip11, Boll, Miso1, Gstm5, Zxdb, Apcdd1,
Fzd6, Letmd1, Clip2, Plppr4, Lmbrd1, Klf14, Mapk14, Hoxd11, Pdc, Stk33, Scd2, Egln3, Gulo, Ndfip1, Cyb561, Mxd4, Nol4, Apbb1ip, C130073F10Rik, Adamts5, Snupn, Gm6521, Selenbp1, Xpr1, Proser2,
Snai2, Lacc1, Mast2, Ifnar2, Mecp2, Gpc4, Plekhg2, Vti1a, Shroom2, Muc20, Stxbp4, Cdca3, Gli3, Dock11, Ramp1, Grk4, Brinp2, Grid1, Gdi1, Bmpr2, Gpc3, Aggf1, Wipi1, GM1592, Celf2,
Relt, Adam32, Lyn, B230344G16Rik, Mdm2, Ano6, Hoxa3, Fbrsl1, Ido1, Il1r1, Ttc7b, Ffar4, Pof1b, Ddn, Nfe2, Ppp2r2c, Hmgn5, Lgals4, Slc27a4, Npb, Slc24a5, Irs1, Tmem150a, Spmip7, Psap,
Plet1, Ier5, Bend6, Sri, Ccer2, Slc16a1, Ifitm7, Fbxo32, Itprid2, Gpsm1, EG625445, Irak2, Prkar2a, Scamp1, Cacfd1, Ddhd1, Faf2, Necab3, Or10aa1, Oprk1, Cyp2d26, Trim43b, Rgma, Me2, Padi3,
Ube2q2l, Stxbp6, Myh9, 5730410E15RIK, Arhgef12, Traf1, Scml4, D4Ertd681e, Cgnl1, 2310067E19Rik, Rnf222, C78205, Rcan1, Mppe1, Cd55b, Rsph9, MCG_21548, Rflnb, Naga, Osbpl3, Pdzk1, Vamp8, Sgcb, Kifc3, Stra6,
Sec62, Slc3a1, Cldn11, Lclat1, Ffar2, Rnd2, Nfix, Scnn1b, Lgmn, Pygb, H2-Q2, 9430079G20Rik, Iqank1, Dio1, Ctdsp2, Sppl2a, 2310030G06Rik, Cul1, Hipk2, Qrfpr, E230006M18Rik, Gnb4, Plekha6, Pofut4, Muc4,
C130075A20Rik, Ereg, BC030307, Stom, Pgam2, 1810053B23Rik, Clmp, Atf7, Lat2, Bbip1, Havcr1, Wars2, Pgrmc1, Tafa5, Peli2, BC034902, Uba7, Lgalsl, Tex19.2, Bag2, Itln1, Fyttd1, 5230400M03Rik, Lonrf3, Hoxb7,
Aqp3, 2200001K16Rik, Chn2, Spag6, Ficd, Traf5, Pclo, C2cd4b, Zfp750, Zfp703, C230031I18RIK, Cd96, Mageb4, Slc35g2, Cdc50b, Smad7, Opn4, Cblb, Egf, Llgl2, Ptpra, Klhl29, N4bp2, Nfib, Raph1,
Eml6, Nhs, Atp6v0e2, Mmel1, Ndfip2, Dner, Mnx1, Ktn1, Lxn, Scn5a, Sphkap, 6030442E23Rik, Sertad4, Fam229a, Trim43a, Hoxc13, Rlbp1, 8430426J06Rik, Vegfa, Yipf4, Peds1, Kif3c, 2310065F04Rik, 1700013H16Rik, Mbnl3,
Krt25, Pld1, Faim2, Fyb2, Bcl2l15, Scnn1a, Lmo4, Igf1r, Hoxb4, Amot, Arl2bp, Tmem18, Hesx1, Arhgap20, H2bc21, Atf5, Prickle2, Hhip, Tes, Pak1ip1, Gpr6, Mgat5, Slc36a4, Lrrc31, Plaat1,
Dync1i1, Agl, Afap1, BC051142, Tcta, Ptgs2, C1ql3, Abhd14b, Gabarap, Ca15, Tdrp, Enpp1, Efcab5, Nagk, Apln, Sucla2, Tgfbr2, Wdr26, C1qtnf5, Rcbtb2, Arhgap18, Zfp382, Fhod1, Kctd15, Speer4c1,
AI593442, Paip1, Rala, Gabarapl1, Lrp10, 9530034E10Rik, Becn2, Myrip, Hacd1, Mef2a, Wfikkn2, Pnliprp2, Pnma5, Sorl1, Nt5c, Fam151b, St14, ODZ3, Idnk, Acp5, Carhsp1, Sestd1, C81272, Phykpl, Sack1g,
Rhoq, Taf7l2, Fgf21, Fermt2, Glcci1, Asgr2, D030051J21Rik, Eng, Usp43, Aldh1a3, Ren1, Etfa, Ric1, S100a13, Gsx2, Ube2l6, Anapc16, Atoh1, Ido2, Klb, Syt16, Meig1, Adora2a, Aldh3a2, Crygd,
Itgav, Eif2c5l, Pip4p2, Gprc5b, Sccpdh, Plpp5, A730036I17Rik, Sh3glb1, Hipk3, Slc16a7, Anapc10, Or10d5, Surf4, Rec8, Serpina3n, Was, Mroh2b, Ssu72, Afmid, Phlda1, Msl1, Airn, BC037703, Trpc3, Paics,
Ctdspl, Zfand6, Nme5, Sult2b1, Alg2, Psd3, Hs3st4, Adam21, Trmt2b, Helz, Gata1, Col5a2, Smbd1, Hectd1, Foxj2, Sdcbp, Hgsnat, Fos, Six5, Myocd, Riiad1, D130076A03Rik, Gpc1, Clmn, Rin2, Rassf4,
Gm5447, Trappc2, Ephx3, Dnajc5, Stk25, P3h2, Csgalnact1, Fancm, Itga11, Bhmt, Ccdc177, Dnmbp, Psma1, Tiam2, Capn1, Ranbp17, Dnah10, Peg10, Gjb3, Ctcflos, AI451617, Hmgcr, Myl3, 1700063D05Rik, Prrt4,
Apon, Arf2, Macir, BC066028, Dlgap2, Susd1, Tmt1b, Zhx3, Slc2a10, Cdh20, Dyrk1a, Arfgef1, Otud6a, Atg4b, Vmn2r43, 4930528J11Rik, Vps26a, Fgf14, Cd8a, Ces5a, F830210D05Rik, Rb1, Btrc, AV249152, Amy2b,
Tinagl1, Fry, Rtn4r, GM1026, Plpp3, Insyn1, Hoxa7, Gata5, Npr3, Eloa, Bmp2k, Htr5b, 4833445I07Rik, Myh10, Zfp316, Krt8, Ank3, Araf, Rnf24, Slc30a4, S100a16, Phldb2, Cfap299, A830058I18Rik, Abhd5,
Rmdn1, Card11, Apbb1, Gyg1, Zc3hav1l, Prep, Ghr, Slc22a1, Rhobtb1, St6gal1, Vax1, Brwd1, D230046O15Rik, Elovl4, Igfbp1, Tspan7, Limd2, Mapre3, Chrdl1, Terf2ip, Pik3r3, 4930563F08Rik, Zfp949, Rcn2, Samd14

Gene list: CDX2-19796622
Study: PMID:19796622
